PMC2930641__F2
Homo sapiens, Harmonizome dataset PFOCR Pathway Figure Associations 2024

MAPK Signaling Pathway (Pathway Figure Optical Character Recognition, )

Study: PMC2930641
Link: https://pfocr.wikipathways.org/figures/PMC2930641__F2.html
Set type: pathway
Association: protein-pathway associations extracted from figures in published literature
Measurement: association by literature curation

Genes (29):
TAB1, PGF, MOS, GRB2, RAF1, NGF, TRAF2, FLNA, JUND, FAS, ELK1, EGF, TRAF6, MEF2C, MPI, FASLG, MAX, CDC25B, BDNF, NF1, PAK2, ECSIT, SRF, CD14, EGFR,
PAK1, TAB2, NLK, DAXX
